male meiotic nuclear division
Homo sapiens, miEAA, miRPathDB GO Biological process mature

microRNAs (2):
- hsa-miR-5003-5p
- hsa-miR-5587-3p
